Organism: Homo sapiens
Source: Enrichr library lncHUB lncRNA Co-Expression
Set type: genes whose expression correlates most with the named gene across public RNA-seq samples
Resource: https://amp.pharm.mssm.edu/lnchub/

Genes (100):
- ADGRF4 (adhesion G protein-coupled receptor F4)
- AHNAK2 (AHNAK nucleoprotein 2)
- ANXA8 (annexin A8)
- ANXA8L1 (annexin A8 like 1)
- ATP1B3 (ATPase Na+/K+ transporting subunit beta 3)
- BICD2 (BICD cargo adaptor 2)
- BNC1 (basonuclin zinc finger protein 1)
- CDH3 (cadherin 3)
- CENPP (centromere protein P)
- CERS3 (ceramide synthase 3)
- CLCA2 (chloride channel accessory 2)
- COL17A1 (collagen type XVII alpha 1 chain)
- CRYBG2 (crystallin beta-gamma domain containing 2)
- CSTA (cystatin A)
- DENND2C (DENN domain containing 2C)
- DSC2 (desmocollin 2)
- DSC3 (desmocollin 3)
- DSG3 (desmoglein 3)
- DSP (desmoplakin)
- DUSP7 (dual specificity phosphatase 7)
- FABP5 (fatty acid binding protein 5)
- FAT2 (FAT atypical cadherin 2)
- FGFBP1 (fibroblast growth factor binding protein 1)
- GJB2 (gap junction protein beta 2)
- GJB3 (gap junction protein beta 3)
- GJB5 (gap junction protein beta 5)
- GJB6 (gap junction protein beta 6)
- GNA15 (G protein subunit alpha 15)
- GPR68 (G protein-coupled receptor 68)
- GPR87 (G protein-coupled receptor 87)
- GSDMC (gasdermin C)
- HCAR2 (hydroxycarboxylic acid receptor 2)
- HES2 (hes family bHLH transcription factor 2)
- IFFO2 (intermediate filament family orphan 2)
- IL1RN (interleukin 1 receptor antagonist)
- IL20RB (interleukin 20 receptor subunit beta)
- IPPK (inositol-pentakisphosphate 2-kinase)
- IRF6 (interferon regulatory factor 6)
- IVL (involucrin)
- KCTD11 (potassium channel tetramerization domain containing 11)
- KLC3 (kinesin light chain 3)
- KRT14 (keratin 14)
- KRT16 (keratin 16)
- KRT17 (keratin 17)
- KRT3 (keratin 3)
- KRT5 (keratin 5)
- KRT6A (keratin 6A)
- KRT6B (keratin 6B)
- KRT6C (keratin 6C)
- KRT72 (keratin 72)
- KRT75 (keratin 75)
- KRT76 (keratin 76)
- LAD1 (ladinin 1)
- LTB4R (leukotriene B4 receptor)
- LTB4R2 (leukotriene B4 receptor 2)
- LY6D (lymphocyte antigen 6 family member D)
- LYPD3 (LY6/PLAUR domain containing 3)
- MAPK6 (mitogen-activated protein kinase 6)
- MEAK7 (MTOR associated protein MEAK7)
- MICALL1 (MICAL like 1)
- N4BP1 (NEDD4 binding protein 1)
- NECTIN1 (nectin cell adhesion molecule 1)
- NIPAL4 (NIPA like domain containing 4)
- PERP (p53 apoptosis effector related to PMP22)
- PGLYRP3 (peptidoglycan recognition protein 3)
- PGM2 (phosphoglucomutase 2)
- PITX1 (paired like homeodomain 1)
- PKP1 (plakophilin 1)
- PKP3 (plakophilin 3)
- PPP1R13L (protein phosphatase 1 regulatory subunit 13 like)
- PPP4R1 (protein phosphatase 4 regulatory subunit 1)
- PRRG4 (proline rich and Gla domain 4)
- RAET1L (retinoic acid early transcript 1L)
- RARG (retinoic acid receptor gamma)
- RHOV (ras homolog family member V)
- S100A16 (S100 calcium binding protein A16)
- S100A2 (S100 calcium binding protein A2)
- S100A8 (S100 calcium binding protein A8)
- S100A9 (S100 calcium binding protein A9)
- SACK1A (scaffolding CK1 anchoring protein A)
- SACK1B (scaffolding CK1 anchoring protein B)
- SACK1C (scaffolding CK1 anchoring protein C)
- SACK1G (scaffolding CK1 anchoring protein G)
- SDR9C7 (short chain dehydrogenase/reductase family 9C member 7)
- SERPINB13 (serpin family B member 13)
- SERPINB5 (serpin family B member 5)
- SFN (stratifin)
- SLC10A6 (solute carrier family 10 member 6)
- SOX15 (SRY-box transcription factor 15)
- SPRR1B (small proline rich protein 1B)
- TGM1 (transglutaminase 1)
- TMEM154 (transmembrane protein 154)
- TMEM40 (transmembrane protein 40)
- TMPRSS11D (transmembrane serine protease 11D)
- TRIM29 (tripartite motif containing 29)
- TUBA4A (tubulin alpha 4a)
- TYMP (thymidine phosphorylase)
- ULBP2 (UL16 binding protein 2)
- ZNF185 (zinc finger protein 185 with LIM domain)
- ZNF750 (zinc finger protein 750)

Gene set: IL20RB-AS1
